LU99
Homo sapiens, Harmonizome dataset CCLE Cell Line Gene Mutation Profiles

A immortal human cell line cell that has the characteristics: Lung giant cell carcinoma cell line derived from human. TKG0495 (Deposited from Tohoku Univ.). (Cell Line Ontology, CLO_0050038)

Set type: cell line
Association: gene-cell line associations by mutation of gene in cell line
Measurement: gene mutation by hybrid capture sequencing

Genes (91):
AURKC, CLTCL1, TCL6, TTBK1, ALS2, DACH1, PAX3, MYLK, PRKDC, PIK3CA, ADGRG4, KRAS, SRPK2, NFATC1, PAK3, PDE4DIP, PLEKHA5, BRCA1, PIP4K2B, LMO2, FN1, MDM4, VDR, TOPBP1, MAP3K4,
ATR, RAPGEF2, EGF, FBN2, EPHA6, NCAM1, PML, FUS, NCOA2, CDC42BPA, GUCY2C, MAP3K5, EPHA7, LRGUK, NEK3, NOTCH4, CEP43, CHL1, FGFR3, RAD51, STAT5A, MYB, TGFB2, TLE1, PIK3C2G,
RECQL4, MAML3, NUP214, EDN1, GRK4, STAT1, ITPR2, AKAP12, NUP153, KLK7, ADCK1, CDK11B, RPS6KA5, DAPK1, ALPK1, TTN, ACACA, GRIA3, NR1H2, APBB1IP, CACNB2, CHD8, NDE1, TRPS1, BTRC,
ADAM28, TMEM123, RPS6KL1, ILK, TEC, OBSCN, BIRC2, VEGFC, MAP3K14, HIF1A, DNMT1, ASPH, NFKBIA, KDR, BMPR2, EP300
